PMC7190674-41467 2020 15815 MOESM6 ESM.xlsx-Tab1-Tab1 List Of Up- And Down-Regulated SRGs Used For Heatmap
Homo sapiens, Enrichr library Rummagene signatures

Study: PMC7190674
Set type: gene sets mined from supplementary tables of open-access papers
Resource: https://rummagene.com/

Labelled up (129):
- A1CF (APOBEC1 complementation factor)
- ANKHD1 (ankyrin repeat and KH domain containing 1)
- ANKHD1-EIF4EBP3 (ANKHD1-EIF4EBP3 readthrough)
- BUD31 (BUD31 spliceosome associated protein)
- CACTIN (cactin, spliceosome C complex subunit)
- CDC5L (cell division cycle 5 like)
- CDK10 (cyclin dependent kinase 10)
- CELF3 (CUGBP Elav-like family member 3)
- CELF4 (CUGBP Elav-like family member 4)
- CELF5 (CUGBP Elav-like family member 5)
- CHERP (calcium homeostasis endoplasmic reticulum protein)
- CNOT4 (CCR4-NOT transcription complex subunit 4)
- CPEB4 (cytoplasmic polyadenylation element binding protein 4)
- CRNKL1 (crooked neck pre-mRNA splicing factor 1)
- CWC25 (CWC25 spliceosome associated protein)
- DDX23 (DEAD-box helicase 23)
- DHX15 (DEAH-box helicase 15)
- DHX16 (DEAH-box helicase 16)
- EFTUD2 (elongation factor Tu GTP binding domain containing 2)
- ELAVL2 (ELAV like RNA binding protein 2)
- ELAVL3 (ELAV like RNA binding protein 3)
- ELAVL4 (ELAV like RNA binding protein 4)
- ENOX1 (ecto-NOX disulfide-thiol exchanger 1)
- ESRP1 (epithelial splicing regulatory protein 1)
- ESRP2 (epithelial splicing regulatory protein 2)
- FAM50A (family with sequence similarity 50 member A)
- FXR2 (FMR1 autosomal homolog 2)
- GPATCH1 (G-patch domain containing 1)
- HNRNPAB (heterogeneous nuclear ribonucleoprotein A/B)
- HNRNPDL (heterogeneous nuclear ribonucleoprotein D like)
- HNRNPF (heterogeneous nuclear ribonucleoprotein F)
- HNRNPH1 (heterogeneous nuclear ribonucleoprotein H1)
- HNRNPLL (heterogeneous nuclear ribonucleoprotein L like)
- HNRNPM (heterogeneous nuclear ribonucleoprotein M)
- HNRNPR (heterogeneous nuclear ribonucleoprotein R)
- HNRNPU (heterogeneous nuclear ribonucleoprotein U)
- HNRNPUL1 (heterogeneous nuclear ribonucleoprotein U like 1)
- IGF2BP2 (insulin like growth factor 2 mRNA binding protein 2)
- IGF2BP3 (insulin like growth factor 2 mRNA binding protein 3)
- KHDRBS2 (KH RNA binding domain containing, signal transduction associated 2)
- KHDRBS3 (KH RNA binding domain containing, signal transduction associated 3)
- KHSRP (KH-type splicing regulatory protein)
- LENG1 (leukocyte receptor cluster member 1)
- LIN28A (lin-28 RNA binding posttranscriptional regulator A)
- LSM2 (LSM2 homolog, U6 small nuclear RNA and mRNA degradation associated)
- LSM4 (LSM4 homolog, U6 small nuclear RNA and mRNA degradation associated)
- LSM5 (LSM5 homolog, U6 small nuclear RNA and mRNA degradation associated)
- LSM7 (LSM7 homolog, U6 small nuclear RNA and mRNA degradation associated)
- MATR3 (matrin 3)
- MBNL1 (muscleblind like splicing regulator 1)
- MBNL2 (muscleblind like splicing regulator 2)
- MBNL3 (muscleblind like splicing regulator 3)
- MSI1 (musashi RNA binding protein 1)
- NAA11 (N-alpha-acetyltransferase 11, NatA catalytic subunit)
- NOVA1 (NOVA alternative splicing regulator 1)
- NOVA2 (NOVA alternative splicing regulator 2)
- PABPC1 (poly(A) binding protein cytoplasmic 1)
- PABPC3 (poly(A) binding protein cytoplasmic 3)
- PABPC4 (poly(A) binding protein cytoplasmic 4)
- PCBP2 (poly(rC) binding protein 2)
- PCBP3 (poly(rC) binding protein 3)
- PPIE (peptidylprolyl isomerase E)
- PPIL2 (peptidylprolyl isomerase like 2)
- PPWD1 (peptidylprolyl isomerase domain and WD repeat containing 1)
- PRCC (proline rich mitotic checkpoint control factor)
- PRPF19 (pre-mRNA processing factor 19)
- PRPF3 (pre-mRNA processing factor 3)
- PRPF4 (pre-mRNA splicing tri-snRNP complex factor PRPF4)
- PRPF8 (pre-mRNA processing factor 8)
- PTBP1 (polypyrimidine tract binding protein 1)
- PTBP2 (polypyrimidine tract binding protein 2)
- PTBP3 (polypyrimidine tract binding protein 3)
- PUF60 (poly(U) binding splicing factor 60)
- QKI (QKI, KH domain containing RNA binding)
- RBFOX1 (RNA binding fox-1 homolog 1)
- RBM10 (RNA binding motif protein 10)
- RBM28 (RNA binding motif protein 28)
- RBM38 (RNA binding motif protein 38)
- RBM41 (RNA binding motif protein 41)
- RBM45 (RNA binding motif protein 45)
- RBM5 (RNA binding motif protein 5)
- RBMS3 (RNA binding motif single stranded interacting protein 3)
- RBMX2 (RNA binding motif protein X-linked 2)
- SAMD4A (sterile alpha motif domain containing 4A)
- SART1 (spliceosome associated factor 1, recruiter of U4/U6.U5 tri-snRNP)
- SART3 (spliceosome associated factor 3, U4/U6 recycling protein)
- SDE2 (spliceosome associated SDE2)
- SF1 (splicing factor 1)
- SF3A1 (splicing factor 3a subunit 1)
- SF3A2 (splicing factor 3a subunit 2)
- SF3B3 (splicing factor 3b subunit 3)
- SF3B6 (splicing factor 3b subunit 6)
- SFPQ (splicing factor proline and glutamine rich)
- SNIP1 (Smad nuclear interacting protein 1)
- SNRNP200 (small nuclear ribonucleoprotein U5 subunit 200)
- SNRNP70 (small nuclear ribonucleoprotein U1 subunit 70)
- SNRPA (small nuclear ribonucleoprotein polypeptide A)
- SNRPD2 (small nuclear ribonucleoprotein D2 polypeptide)
- SNRPD3 (small nuclear ribonucleoprotein D3 polypeptide)
- SNRPE (small nuclear ribonucleoprotein polypeptide E)
- SNRPF (small nuclear ribonucleoprotein polypeptide F)
- SRRM2 (serine/arginine repetitive matrix 2)
- SRRM4 (serine/arginine repetitive matrix 4)
- SRSF1 (serine and arginine rich splicing factor 1)
- SRSF10 (serine and arginine rich splicing factor 10)
- SRSF11 (serine and arginine rich splicing factor 11)
- SRSF2 (serine and arginine rich splicing factor 2)
- SRSF4 (serine and arginine rich splicing factor 4)
- SRSF6 (serine and arginine rich splicing factor 6)
- SRSF7 (serine and arginine rich splicing factor 7)
- SRSF8 (serine and arginine rich splicing factor 8)
- SRSF9 (serine and arginine rich splicing factor 9)
- STEEP1 (STING1 ER exit protein 1)
- SUGP1 (SURP and G-patch domain containing 1)
- THRAP3 (thyroid hormone receptor associated protein 3)
- TIA1 (TIA1 cytotoxic granule associated RNA binding protein)
- TRA2B (transformer 2 beta homolog)
- TXNL4A (thioredoxin like 4A)
- U2AF1 (U2 small nuclear RNA auxiliary factor 1)
- U2AF2 (U2 small nuclear RNA auxiliary factor 2)
- U2SURP (U2 snRNP associated SURP domain containing)
- WDR77 (WD repeat domain 77)
- WDR83 (WD repeat domain 83)
- XAB2 (XPA binding protein 2)
- YBX2 (Y-box binding protein 2)
- ZC3H14 (zinc finger CCCH-type containing 14)
- ZRANB2 (zinc finger RANBP2-type containing 2)
- ZRSR2 (zinc finger CCCH-type, RNA binding motif and serine/arginine rich 2)
- ZRSR2P1 (ZRSR2 pseudogene 1)
